microRNA set: DLL4
Species: Mus musculus
Database: miEAA, miRTarBase mature

microRNAs (1):
mmu-miR-30e-5p
